# THIOPERAMIDE

Organism: Homo sapiens
Source: Harmonizome dataset DGIdb Drug Targets 2026
Set type: drug
Association: protein-drug associations by data aggregation and curation
Measurement: association by data aggregation

A primary aliphatic amine that has formula C15H24N4S. (Chemical Entities of Biological Interest Ontology, CHEBI_81391)

Genes (7):
HRH4, HRH3, CYP2C9, CYP2C19, CYP1A2, CYP2D6, CYP3A4

Link: https://dgidb.org/results?searchType=drug&searchTerms=THIOPERAMIDE
